# Coumarin 7

Organism: Homo sapiens
Source: Probes & Drugs

Targets (20):
- ATM (ATM serine/threonine kinase): biochemical pActivity 5.05
- BLA(TEM-2): biochemical pActivity 5.56
- BLAIMP-1: biochemical pActivity 5.49
- CASP1 (caspase 1): biochemical pActivity 6.8
- CASP7 (caspase 7): biochemical pActivity 6.8
- HBB (hemoglobin subunit beta): biochemical pActivity 6.1
- HTT (huntingtin): biochemical pActivity 6.5
- KMT2A (lysine methyltransferase 2A): biochemical pActivity 5.48
- LEF: biochemical pActivity 5.8
- LMNA (lamin A/C): biochemical pActivity 5.95
- MAPT (microtubule associated protein tau): biochemical pActivity 5.8
- MEN1 (menin 1): biochemical pActivity 5.48
- NPC1 (NPC intracellular cholesterol transporter 1): biochemical pActivity 6.55
- NPSR1 (neuropeptide S receptor 1): biochemical pActivity 4.9
- POLB (DNA polymerase beta): biochemical pActivity 4.0
- PTK2B (protein tyrosine kinase 2 beta): biochemical pActivity 5.63
- RAB9A (RAB9A, member RAS oncogene family): biochemical pActivity 7.0
- RORC (RAR related orphan receptor C): biochemical pActivity 5.4
- TP53 (tumor protein p53): biochemical pActivity 6.45
- USP2 (ubiquitin specific peptidase 2): biochemical pActivity 6.05
